GO term: UFM1 ligase activity
Species: Arabidopsis thaliana
Database: Gene Ontology annotations
Description: Catalysis of the transfer of UFM1 to a substrate protein via the reaction X-UFM1 + S = X + S-UFM1, where X is either an E2 or E3 enzyme, the X-UFM1 linkage is a thioester bond, and the S-UFM1 linkage is an isopeptide bond between the C-terminal amino acid of UFM1 and the epsilon-amino group of lysine residues in the substrate.
Identifier: GO:0061666
Parent terms: is a ubiquitin-like protein ligase activity; is a UFM1 transferase activity
Aspect: molecular function
Evidence codes: IEA electronic annotation

Genes annotated directly (1):
- AT3G46220 (E3 UFM1-protein ligase-like protein): enables, IEA
